Organism: Homo sapiens
Source: miEAA, NPInter mature

microRNAs (23):
- hsa-miR-10a-3p
- hsa-miR-10b-3p
- hsa-miR-1207-3p
- hsa-miR-1228-3p
- hsa-miR-1260a
- hsa-miR-1260b
- hsa-miR-1285-3p
- hsa-miR-140-3p
- hsa-miR-2114-3p
- hsa-miR-30b-3p
- hsa-miR-3126-3p
- hsa-miR-3127-5p
- hsa-miR-3128
- hsa-miR-323b-3p
- hsa-miR-342-3p
- hsa-miR-4284
- hsa-miR-455-3p
- hsa-miR-485-3p
- hsa-miR-505-3p
- hsa-miR-512-3p
- hsa-miR-532-3p
- hsa-miR-612
- hsa-miR-642a-5p

microRNA set: EXOSC6
